Disease: Multiple polyps
Species: Homo sapiens
Database: DisGeNET, all sources
UMLS: C0334108
Class: Neoplastic Process

Score 0.1 to 0.3 (2):
APC, MUTYH

Score below 0.1, mostly text-mined (75):
- STK11 (serine/threonine kinase 11)
- NTHL1 (nth like DNA glycosylase 1)
- POLD1 (DNA polymerase delta 1, catalytic subunit)
- PTEN (phosphatase and tensin homolog)
- GREM1 (gremlin 1, DAN family BMP antagonist)
- BMPR1A (bone morphogenetic protein receptor type 1A)
- MLH1 (mutL homolog 1)
- CTNNB1 (catenin beta 1)
- FAP (fibroblast activation protein alpha)
- SMAD4 (SMAD family member 4)
- MRC1 (mannose receptor C-type 1)
- POLE (DNA polymerase epsilon, catalytic subunit)
- MSH6 (mutS homolog 6)
- MSH2 (mutS homolog 2)
- MSH3 (mutS homolog 3)
- PTGS2 (prostaglandin-endoperoxide synthase 2)
- TP53 (tumor protein p53)
- BRAF (B-Raf proto-oncogene, serine/threonine kinase)
- FMO3 (flavin containing dimethylaniline monoxygenase 3)
- IL10 (interleukin 10)
- KRAS (KRas proto-oncogene, GTPase)
- ODC1 (ornithine decarboxylase 1)
- PMS2 (PMS1 homolog 2, mismatch repair system component)
- MLH3 (mutL homolog 3)
- FOCAD (focadhesin)
- MCM9 (minichromosome maintenance 9 homologous recombination repair factor)
- ADRB2 (adrenoceptor beta 2)
- ALK (ALK receptor tyrosine kinase)
- ARSA (arylsulfatase A)
- CCND1 (cyclin D1)
- BUB1 (BUB1 mitotic checkpoint serine/threonine kinase)
- CD36 (CD36 molecule (CD36 blood group))
- SEPTIN7 (septin 7)
- CDKN2A (cyclin dependent kinase inhibitor 2A)
- CDX2 (caudal type homeobox 2)
- CHEK1 (checkpoint kinase 1)
- CUX1 (cut like homeobox 1)
- EGF (epidermal growth factor)
- EPHB2 (EPH receptor B2)
- MTOR (mechanistic target of rapamycin kinase)
- HLA-DRB1 (major histocompatibility complex, class II, DR beta 1)
- HMGA1 (high mobility group AT-hook 1)
- HPT (hypoparathyroidism)
- IL16 (interleukin 16)
- JAK1 (Janus kinase 1)
- NR3C2 (nuclear receptor subfamily 3 group C member 2)
- NUDT1 (nudix hydrolase 1)
- NOS2 (nitric oxide synthase 2)
- OGG1 (8-oxoguanine DNA glycosylase)
- PAK1 (p21 (RAC1) activated kinase 1)
- PML (PML nuclear body scaffold)
- DNAJC3 (DnaJ heat shock protein family (Hsp40) member C3)
- S100A10 (S100 calcium binding protein A10)
- CCL5 (C-C motif chemokine ligand 5)
- SCG5 (secretogranin V)
- SI (sucrase-isomaltase)
- HLTF (helicase like transcription factor)
- WNT5A (Wnt family member 5A)
- AXIN2 (axin 2)
- UNC5C (unc-5 netrin receptor C)
- HDAC3 (histone deacetylase 3)
- BUB3 (BUB3 mitotic checkpoint protein)
- EBI3 (Epstein-Barr virus induced 3)
- STAG1 (STAG1 cohesin complex component)
- ARL6IP5 (ARF like GTPase 6 interacting protein 5)
- POLQ (DNA polymerase theta)
- NT5C2 (5'-nucleotidase, cytosolic II)
- MBTPS2 (membrane bound transcription factor peptidase, site 2)
- RNF43 (ring finger protein 43)
- POLE4 (DNA polymerase epsilon 4, accessory subunit)
- AFAP1 (actin filament associated protein 1)
- GALNT12 (polypeptide N-acetylgalactosaminyltransferase 12)
- TSLP (thymic stromal lymphopoietin)
- SLC25A21 (solute carrier family 25 member 21)
- FMN1 (formin 1)
